# Endometrial cancer

Organism: Mus musculus
Source: miEAA, KEGG mature

microRNAs (185):
mmu-let-7a-5p mmu-let-7b-5p mmu-let-7c-5p mmu-let-7d-5p mmu-let-7e-5p mmu-let-7f-5p mmu-let-7g-5p mmu-let-7i-5p mmu-miR-101a-3p mmu-miR-103-3p mmu-miR-10b-5p mmu-miR-1192 mmu-miR-122-5p mmu-miR-124-3p mmu-miR-124-5p mmu-miR-125b-5p mmu-miR-126a-3p mmu-miR-126a-5p mmu-miR-128-3p mmu-miR-129-1-3p mmu-miR-129-2-3p mmu-miR-129-5p mmu-miR-132-3p mmu-miR-133a-3p mmu-miR-136-5p
mmu-miR-138-5p mmu-miR-143-3p mmu-miR-143-5p mmu-miR-144-3p mmu-miR-145a-5p mmu-miR-148a-3p mmu-miR-149-5p mmu-miR-150-5p mmu-miR-151-5p mmu-miR-152-3p mmu-miR-155-5p mmu-miR-15a-5p mmu-miR-16-5p mmu-miR-17-5p mmu-miR-181a-5p mmu-miR-182-5p mmu-miR-185-5p mmu-miR-1896 mmu-miR-1897-5p mmu-miR-1898 mmu-miR-18a-5p mmu-miR-1927 mmu-miR-1936 mmu-miR-1958 mmu-miR-195a-5p
mmu-miR-1961 mmu-miR-1983 mmu-miR-199a-3p mmu-miR-19a-3p mmu-miR-19b-3p mmu-miR-1b-5p mmu-miR-200a-3p mmu-miR-202-3p mmu-miR-203-5p mmu-miR-205-5p mmu-miR-208a-3p mmu-miR-208a-5p mmu-miR-208b-3p mmu-miR-20a-5p mmu-miR-210-3p mmu-miR-212-3p mmu-miR-214-3p mmu-miR-216a-5p mmu-miR-217-5p mmu-miR-2183 mmu-miR-21a-5p mmu-miR-223-3p mmu-miR-224-5p mmu-miR-23a-3p mmu-miR-23a-5p
mmu-miR-24-3p mmu-miR-26a-5p mmu-miR-26b-5p mmu-miR-27a-3p mmu-miR-27b-3p mmu-miR-291a-3p mmu-miR-291b-3p mmu-miR-294-3p mmu-miR-295-3p mmu-miR-296-3p mmu-miR-297a-5p mmu-miR-297b-3p mmu-miR-29b-1-5p mmu-miR-29b-3p mmu-miR-29c-3p mmu-miR-301a-3p mmu-miR-301b-3p mmu-miR-302a-3p mmu-miR-302d-3p mmu-miR-3064-5p mmu-miR-3074-2-3p mmu-miR-3078-5p mmu-miR-3085-3p mmu-miR-3088-3p mmu-miR-3095-5p
mmu-miR-30a-5p mmu-miR-30c-5p mmu-miR-30e-5p mmu-miR-324-3p mmu-miR-329-3p mmu-miR-335-3p mmu-miR-340-5p mmu-miR-342-5p mmu-miR-344-3p mmu-miR-344d-3p mmu-miR-344e-3p mmu-miR-344f-3p mmu-miR-345-3p mmu-miR-3473a mmu-miR-34a-3p mmu-miR-34a-5p mmu-miR-362-3p mmu-miR-362-5p mmu-miR-365-3p mmu-miR-369-3p mmu-miR-374b-5p mmu-miR-377-3p mmu-miR-378a-3p mmu-miR-381-3p mmu-miR-3971
mmu-miR-410-3p mmu-miR-412-3p mmu-miR-425-5p mmu-miR-433-3p mmu-miR-434-3p mmu-miR-449a-5p mmu-miR-451a mmu-miR-463-3p mmu-miR-466a-3p mmu-miR-466b-3p mmu-miR-466c-3p mmu-miR-466d-3p mmu-miR-466e-3p mmu-miR-466f-3p mmu-miR-466f-5p mmu-miR-466h-5p mmu-miR-466i-3p mmu-miR-466j mmu-miR-466l-3p mmu-miR-466m-3p mmu-miR-466m-5p mmu-miR-466n-3p mmu-miR-466o-3p mmu-miR-466p-3p mmu-miR-466q
mmu-miR-467a-5p mmu-miR-467f mmu-miR-467g mmu-miR-486a-5p mmu-miR-491-5p mmu-miR-494-3p mmu-miR-495-3p mmu-miR-499-5p mmu-miR-5101 mmu-miR-5110 mmu-miR-5116 mmu-miR-539-3p mmu-miR-568 mmu-miR-669a-3-3p mmu-miR-669a-3p mmu-miR-669b-5p mmu-miR-669c-3p mmu-miR-669f-3p mmu-miR-669m-3p mmu-miR-669m-5p mmu-miR-669o-3p mmu-miR-680 mmu-miR-687 mmu-miR-690 mmu-miR-692
mmu-miR-696 mmu-miR-697 mmu-miR-703 mmu-miR-709 mmu-miR-758-3p mmu-miR-7b-5p mmu-miR-873a-5p mmu-miR-878-5p mmu-miR-9-5p mmu-miR-98-5p
